cataract 17 multiple types
Mus musculus, Alliance of Genome Resources disease annotations

A cataract that has material basis in heterozygous or homozygous mutation in the beta-B1 crystallin gene (CRYBB1) on chromosome 22q12.

Identifier: DOID:0110270
Synonyms: CATARACT 17; CATARACT 17, MULTIPLE TYPES, WITH OR WITHOUT MICROCORNEA; Cataract, Congenital Nuclear, Autosomal Recessive 3; CATCN3; CRYBB1-RELATED DISORDER; CTRCT17
Parent terms: is a autosomal dominant disease; is a autosomal recessive disease; is a cataract; is a Hereditary Eye Diseases
Evidence codes: IEA electronic annotation

Associated genes (1):
- Crybb1 (crystallin, beta B1): implicated via orthology, IEA based on CRYBB1 (Hsa)
